Organism: Sus scrofa
Source: Gene Ontology annotations
Aspect: biological process
Evidence codes: IEA electronic annotation

Genes annotated directly (1):
- AXL (AXL receptor tyrosine kinase): involved in, IEA

Further genes annotated to more specific terms (143):
- CD4 (CD4 molecule)
- TOX (thymocyte selection associated high mobility group box)
- TRPM2 (transient receptor potential cation channel subfamily M member 2)
- SPN (sialophorin)
- AIRE (autoimmune regulator)
- USP44 (ubiquitin specific peptidase 44)
- ICOS (inducible T cell costimulator)
- UBD (ubiquitin D)
- QKI (QKI, KH domain containing RNA binding)
- SOX4 (SRY-box transcription factor 4)
- DLL1 (delta like canonical Notch ligand 1)
- LOC100513868 (butyrophilin-like protein 1)
- THEMIS (thymocyte selection associated)
- CD3E (CD3 epsilon subunit of T-cell receptor complex)
- MFNG (MFNG O-fucosylpeptide 3-beta-N-acetylglucosaminyltransferase)
- IL12B (interleukin 12B)
- IL6R (interleukin 6 receptor)
- SMC2 (structural maintenance of chromosomes 2)
- CD28 (CD28 molecule)
- SLAMF1 (signaling lymphocytic activation molecule family member 1)
- ST3GAL1 (ST3 beta-galactoside alpha-2,3-sialyltransferase 1)
- LCK (LCK proto-oncogene, Src family tyrosine kinase)
- PBX1 (PBX homeobox 1)
- NHEJ1 (non-homologous end joining factor 1)
- LEP (leptin)
- CD8A (CD8 subunit alpha)
- KMT2A (lysine methyltransferase 2A)
- CHD7 (chromodomain helicase DNA binding protein 7)
- IL31RA (interleukin 31 receptor A)
- ADGRG3 (adhesion G protein-coupled receptor G3)
- UCP2 (uncoupling protein 2)
- LEPR (leptin receptor)
- FLT3 (fms related receptor tyrosine kinase 3)
- SCART1 (scavenger receptor family member expressed on T cells 1)
- FOXP3 (forkhead box P3)
- CSF2 (colony stimulating factor 2)
- IKZF3 (IKAROS family zinc finger 3)
- PRR7 (proline rich 7, synaptic)
- STAT3 (signal transducer and activator of transcription 3)
- ATM (ATM serine/threonine kinase)
- TBX21 (T-box transcription factor 21)
- NPM1 (nucleophosmin 1)
- NR3C1 (nuclear receptor subfamily 3 group C member 1)
- CD3G (CD3 gamma subunit of T-cell receptor complex)
- FNIP1 (folliculin interacting protein 1)
- ARID3C (AT-rich interaction domain 3C)
- RHOH (ras homolog family member H)
- IL6 (interleukin 6)
- PTK2B (protein tyrosine kinase 2 beta)
- JAG2 (jagged canonical Notch ligand 2)
- RELB (RELB proto-oncogene, NF-kB subunit)
- BATF3 (basic leucine zipper ATF-like transcription factor 3)
- LFNG (LFNG O-fucosylpeptide 3-beta-N-acetylglucosaminyltransferase)
- ANXA1 (annexin A1)
- CD79A (CD79a molecule)
- SLC25A5 (solute carrier family 25 member 5)
- SLAMF6 (SLAM family member 6)
- IRF2BP2 (interferon regulatory factor 2 binding protein 2)
- ZBTB7B (zinc finger and BTB domain containing 7B)
- TMIGD2 (transmembrane and immunoglobulin domain containing 2)
- PHF14 (PHD finger protein 14)
- TMEM98 (transmembrane protein 98)
- TBK1 (TANK binding kinase 1)
- KIT (KIT proto-oncogene, receptor tyrosine kinase)
- DOCK10 (dedicator of cytokinesis 10)
- ASCL2 (achaete-scute family bHLH transcription factor 2)
- PTPRC (protein tyrosine phosphatase receptor type C)
- FOXN1 (forkhead box N1)
- IRF4 (interferon regulatory factor 4)
- IL2RG (interleukin 2 receptor subunit gamma)
- RHOA (ras homolog family member A)
- IL33R (interleukin 33 receptor)
- CTSV (cathepsin V)
- LRRC8A (leucine rich repeat containing 8 VRAC subunit A)
- ZBTB7A (zinc finger and BTB domain containing 7A)
- RAG2 (recombination activating 2)
- LY9 (lymphocyte antigen 9)
- CD3D (CD3 delta subunit of T-cell receptor complex)
- RXRA (retinoid X receptor alpha)
- CD79B (CD79b molecule)
- MS4A1 (membrane spanning 4-domains A1)
- DLL4 (delta like canonical Notch ligand 4)
- TGFB1 (transforming growth factor beta 1)
- GLI3 (GLI family zinc finger 3)
- SPIB (Spi-B transcription factor)
- MYH9 (myosin heavy chain 9)
- CDH17 (cadherin 17)
- FLT3LG (fms related receptor tyrosine kinase 3 ligand)
- NRROS (negative regulator of reactive oxygen species)
- NFIL3 (nuclear factor, interleukin 3 regulated)
- TPD52 (tumor protein D52)
- LY6D (lymphocyte antigen 6 family member D)
- STAT5A (signal transducer and activator of transcription 5A)
- GPR183 (G protein-coupled receptor 183)
- PIR (pirin)
- ENTPD7 (ectonucleoside triphosphate diphosphohydrolase 7)
- GAS6 (growth arrest specific 6)
- F2RL1 (F2R like trypsin receptor 1)
- SLC39A7 (solute carrier family 39 member 7)
- MEN1 (menin 1)
- IKZF1 (IKAROS family zinc finger 1)
- THOC5 (THO complex subunit 5)
- ATF2 (activating transcription factor 2)
- BATF2 (basic leucine zipper ATF-like transcription factor 2)
- ZBTB46 (zinc finger and BTB domain containing 46)
- IL10 (interleukin 10)
- APP (amyloid beta precursor protein)
- ADAM17 (ADAM metallopeptidase domain 17)
- RIPK3 (receptor interacting serine/threonine kinase 3)
- IL21 (interleukin 21)
- CAMK4 (calcium/calmodulin dependent protein kinase IV)
- POU2AF1 (POU class 2 homeobox associating factor 1)
- VPS54 (VPS54 subunit of GARP complex)
- SHH (sonic hedgehog signaling molecule)
- CSF3 (colony stimulating factor 3)
- GPHRA (golgi pH regulator A)
- PLCG2 (phospholipase C gamma 2)
- SEMA4A (semaphorin 4A)
- RABL3 (RAB, member of RAS oncogene family like 3)
- IFNG (interferon gamma)
- GATA3 (GATA binding protein 3)
- RSAD2 (radical S-adenosyl methionine domain containing 2)
- ITK (IL2 inducible T cell kinase)
- GPS2 (G protein pathway suppressor 2)
- SMC4 (structural maintenance of chromosomes 4)
- RAG1 (recombination activating 1)
- TREM2 (triggering receptor expressed on myeloid cells 2)
- BATF (basic leucine zipper ATF-like transcription factor)
- EOMES (eomesodermin)
- CEBPG (CCAAT enhancer binding protein gamma)
- PIK3R1 (phosphoinositide-3-kinase regulatory subunit 1)
- LYL1 (LYL1 basic helix-loop-helix family member)
- DCAF1 (DDB1 and CUL4 associated factor 1)
- NFKBIZ (NFKB inhibitor zeta)
- PRTN3 (proteinase 3)
- STAT5B (signal transducer and activator of transcription 5B)
- PDP2 (pyruvate dehydrogenase phosphatase catalytic subunit 2)
- VEGFA (vascular endothelial growth factor A)
- ATP11C (ATPase phospholipid transporting 11C)
- MTOR (mechanistic target of rapamycin kinase)
- IL4 (interleukin 4)
- TNFSF8 (TNF superfamily member 8)
- DCSTAMP (dendrocyte expressed seven transmembrane protein)

GO term: mononuclear cell differentiation
The process in which a relatively unspecialized cell acquires the specialized features of a mononuclear cell.
Identifier: GO:1903131
Parent terms: is a leukocyte differentiation
Child terms with annotated genes: lymphocyte differentiation (115); monocyte differentiation (6); macrophage differentiation (15); dendritic cell differentiation (15)
